Organism: Mus musculus
Source: miEAA, miRPathDB GO Biological process mature

microRNAs (6):
mmu-miR-1905 mmu-miR-1936 mmu-miR-34b-3p mmu-miR-484 mmu-miR-490-3p mmu-miR-501-5p

microRNA set: negative regulation of cysteine-type endopeptidase activity
